Monoblastic leukemia
Homo sapiens, Enrichr library DisGeNET

Set type: genes associated with a disease
Resource: https://www.disgenet.org

Genes (14):
- F3 (coagulation factor III, tissue factor)
- RNA28SN5 (RNA, 28S ribosomal N5)
- KIT (KIT proto-oncogene, receptor tyrosine kinase)
- THBD (thrombomodulin)
- NFE2L2 (NFE2 like bZIP transcription factor 2)
- FUT4 (fucosyltransferase 4)
- SCN4A (sodium voltage-gated channel alpha subunit 4)
- LILRB4 (leukocyte immunoglobulin like receptor B4)
- FGFR4 (fibroblast growth factor receptor 4)
- TNFRSF1A (TNF receptor superfamily member 1A)
- GABPA (GA binding protein transcription factor subunit alpha)
- CD44 (CD44 molecule (IN blood group))
- IRF1 (interferon regulatory factor 1)
- PTK2B (protein tyrosine kinase 2 beta)
